Dendritic cell, Thymus
Mus musculus, CellMarker 2.0

Cell Ontology: CL:0000451
Papers: Toll-like receptor signaling in thymic epithelium controls monocyte-derived dendritic cell recruitment and Treg generation. Nature communications 2020 (PMID 32398640)
Tissue: Thymus
Condition: normal

Marker genes (4):
- Irf4 (interferon regulatory factor 4): experiment (PMID 32398640)
- Itgam (integrin alpha M): experiment (PMID 32398640)
- Itgax (integrin alpha X): experiment (PMID 32398640)
- Sirpα: experiment (PMID 32398640)
